Organism: Homo sapiens
Source: Probes & Drugs

Targets (4):
- ADRA2B (adrenoceptor alpha 2B): biochemical pActivity 5.6
- CYP11B1 (cytochrome P450 family 11 subfamily B member 1): cellular pActivity 6.36
- CYP11B2 (cytochrome P450 family 11 subfamily B member 2): cellular pActivity 8.33
- CYP19A1 (cytochrome P450 family 19 subfamily A member 1): biochemical pActivity 5.35

Compound: PD190125
